PD232237
Homo sapiens, Probes & Drugs

Targets (4):
- CASP7 (caspase 7): biochemical pActivity 5.5
- HSD17B10 (hydroxysteroid 17-beta dehydrogenase 10): biochemical pActivity 5.4
- CASP1 (caspase 1): biochemical pActivity 5.4
- MAPK10 (mitogen-activated protein kinase 10): biochemical pActivity 5.03
